PMC6990114 F3
Homo sapiens, Enrichr library PFOCR Pathways 2023

Study: PMC6990114
Set type: genes read from a pathway figure of a published paper
Resource: https://pfocr.wikipathways.org/

Genes (9):
TBK1, FOXP3, FOXO3, RAC1, DOCK8, FOXO1, RAB13, TAFAZZIN, IRF3
